abnormal G0 to G1 transition
Schizosaccharomyces pombe, PomBase single-locus phenotype annotations

A cellular process phenotype in which the transition from G0 phase (quiescence) to G1 is abnormal.

Identifier: FYPO:0002955
Synonyms: abnormal exit from cell quiescence
Parent terms: is a abnormal cellular process
Child terms with annotated genes: delayed G0 to G1 transition (5)

Genes whose perturbation gives this phenotype (3):
- klf1 (DNA-binding transcription factor, zf-fungal binuclear cluster type Klf1): klf1delta (deletion, cell growth assay) PMID:24167631
- ter1 (ncRNA): ter1delta (deletion, cell growth assay) PMID:29167439; ter1delta (deletion, cell growth assay) PMID:31980821
- sam1 (S-adenosylmethionine synthetase): sam1-1 (amino_acid_mutation, Not assayed or wild type, microscopy) PMID:30240645; sam1-1 (amino_acid_mutation, Not assayed or wild type, Flow cytometry data) PMID:30240645; sam1-3 (amino_acid_mutation, Not assayed or wild type, microscopy) PMID:30240645; 1 more

Further genes annotated to more specific terms (5):
puf1, puf3, puf2, puf4, dcr1
